Organism: Drosophila melanogaster
Source: FlyEnrichr library GO Biological Process GeneRIF Predicted zscore
Set type: genes predicted for the term from their co-expression with genes already linked to it

Genes (136):
Syt4, Cow, Drep4, Plc21C, Rbp, Zyx, cpx, jeb, toy, Snap25, stmA, Pvf3, unc-13, Nlg2, Ddc, rg, Oamb, Vha100-1, repo, Nlg3, CRMP, ninaB, shep, ICA69, beat-Ia,
Hs3st-B, Ace, Galphaq, mGluR, Dop1R2, Csp, fred, Atpalpha, Gad1, rdgB, Ggamma1, tau, Appl, Lar, Pde6, Ten-a, ctp, Syt1, elav, 5-HT1A, aPKC, PIP4K, FMRFaR, bsk, hook,
pHCl-1, Nf1, Drep3, shi, robo3, Shal, VGlut, dlg1, 14-3-3zeta, Tusp, Nep3, Dop1R1, wit, comt, CASK, nSyb, Synj, mei-P26, Scgbeta, Lis-1, Alk, Rop, Sik2, Galphao, 2mit,
Sema1a, Actbeta, pan, eIF4EHP, brp, pre-mod(mdg4)-AD, AGO1, Dscam2, Cds, nwk, cmpy, Csas, Pur-alpha, bchs, TkR86C, miple1, alphaSnap, Klp68D, Lrp4, TBPH, chn, tow, Trhn, side, Tob,
sNPF, Pka-C1, Pdfr, Tace, List, Klp64D, Syn, slgA, CaMKII, Schip1, Cadps, Dap160, ths, 5-HT2B, Rh7, Aplip1, Gfrl, fwe, lap, Rtnl1, Hs3st-A, Rab3, RabX4, sr, Rbfox1,
rut, Dlip3, dnc, futsch, unc-104, cpo, AstC-R2, Nrx-1, Ae2, Octalpha2R, Dh44-R1

Gene set: presynaptic membrane organization (GO:0097090)
